# PMC2987346__F2

Organism: Homo sapiens
Source: Harmonizome dataset PFOCR Pathway Figure Associations 2024
Set type: pathway
Association: protein-pathway associations extracted from figures in published literature
Measurement: association by literature curation

RSK signaling pathway (Pathway Figure Optical Character Recognition, )

Genes (7):
- EIF4B (eukaryotic translation initiation factor 4B)
- ATF4 (activating transcription factor 4)
- SRF (serum response factor)
- EEF2 (eukaryotic translation elongation factor 2)
- L1CAM (L1 cell adhesion molecule)
- BAD (BCL2 associated agonist of cell death)
- GRB2 (growth factor receptor bound protein 2)

Study: PMC2987346
Link: https://pfocr.wikipathways.org/figures/PMC2987346__F2.html
